lung adenocarcinoma
Homo sapiens, DISEASES (Jensen lab), experiments channel; confidence from 1 to 5

A lung non-small cell carcinoma that derives from epithelial cells of glandular origin.

Identifier: DOID:3910
Synonyms: adenocarcinoma of lung; bronchogenic lung adenocarcinoma; LUAD; nonsmall cell adenocarcinoma; non-small cell lung adenocarcinoma; PADC
Parent terms: is a adenocarcinoma; is a lung non-small cell carcinoma

Genes annotated directly: confidence 2, TIGA (67):
- SLC6A3 (solute carrier family 6 member 3)
- BPTF (bromodomain PHD finger transcription factor)
- MPZL2 (myelin protein zero like 2)
- CLPTM1L (CLPTM1 like)
- TPRG1 (tumor protein p63 regulated 1)
- SCN2B (sodium voltage-gated channel beta subunit 2)
- CSNK2B (casein kinase 2 beta)
- ACTRT3 (actin related protein T3)
- PSMA4 (proteasome 20S subunit alpha 4)
- DDAH2 (DDAH family member 2, ADMA-independent)
- TERT (telomerase reverse transcriptase)
- BRCA2 (BRCA2 DNA repair associated)
- CHRNA5 (cholinergic receptor nicotinic alpha 5 subunit)
- COPS2 (COP9 signalosome subunit 2)
- TSBP1 (testis expressed basic protein 1)
- MPZL3 (myelin protein zero like 3)
- LY6G6D (lymphocyte antigen 6 family member G6D)
- C17orf58 (chromosome 17 open reading frame 58)
- BTNL2 (butyrophilin like 2)
- FRY (FRY microtubule binding protein)
- LTB (lymphotoxin beta)
- MSH5 (mutS homolog 5)
- TP63 (tumor protein p63)
- LRRC34 (leucine rich repeat containing 34)
- LY6G5B (lymphocyte antigen 6 family member G5B)
- CD3E (CD3 epsilon subunit of T-cell receptor complex)
- NCR3 (natural cytotoxicity triggering receptor 3)
- HSCB (HscB mitochondrial iron-sulfur cluster cochaperone)
- LST1 (leukocyte specific transcript 1)
- LRRIQ4 (leucine rich repeats and IQ motif containing 4)
- PRRC2A (proline rich coiled-coil 2A)
- SLC6A19 (solute carrier family 6 member 19)
- HYKK (hydroxylysine kinase)
- MORF4L1 (mortality factor 4 like 1)
- ABHD16A (abhydrolase domain containing 16A, phospholipase)
- ZAR1L (zygote arrest 1 like)
- C6orf47 (chromosome 6 open reading frame 47)
- CHEK2 (checkpoint kinase 2)
- VTI1A (vesicle transport through interaction with t-SNAREs 1A)
- MPIG6B (megakaryocyte and platelet inhibitory receptor G6b)
- TTC28 (tetratricopeptide repeat domain 28)
- BAG6 (BAG cochaperone 6)
- CHRNA3 (cholinergic receptor nicotinic alpha 3 subunit)
- TNF (tumor necrosis factor)
- NFKBIL1 (NFKB inhibitor like 1)
- LRRC31 (leucine rich repeat containing 31)
- APOM (apolipoprotein M)
- N4BP2L2 (NEDD4 binding protein 2 like 2)
- LTA (lymphotoxin alpha)
- MYNN (myoneurin)
- GALK2 (galactokinase 2)
- LY6G5C (lymphocyte antigen 6 family member G5C)
- JAML (junction adhesion molecule like)
- GPANK1 (G-patch domain and ankyrin repeats 1)
- ADAMTS7 (ADAM metallopeptidase with thrombospondin type 1 motif 7)
- HLA-DRA (major histocompatibility complex, class II, DR alpha)
- LY6G6C (lymphocyte antigen 6 family member G6C)
- CHRNB4 (cholinergic receptor nicotinic beta 4 subunit)
- IREB2 (iron responsive element binding protein 2)
- N4BP2L1 (NEDD4 binding protein 2 like 1)
- CCDC117 (coiled-coil domain containing 117)
- FOXP4 (forkhead box P4)
- AIF1 (allograft inflammatory factor 1)
- LY6G6F (lymphocyte antigen 6 family member G6F)
- SLC6A18 (solute carrier family 6 member 18)
- CLIC1 (CLIC family member 1)
- XBP1 (X-box binding protein 1)

Genes annotated directly: confidence 1, TIGA (55):
- CYP2A6 (cytochrome P450 family 2 subfamily A member 6)
- ANKRD33 (ankyrin repeat domain 33)
- CD3D (CD3 delta subunit of T-cell receptor complex)
- HLA-G (major histocompatibility complex, class I, G)
- SNRPA (small nuclear ribonucleoprotein polypeptide A)
- EIF2S2 (eukaryotic translation initiation factor 2 subunit beta)
- MIA (MIA SH3 domain containing)
- DMRTA1 (DMRT like family A1)
- AK5 (adenylate kinase 5)
- RAB4B (RAB4B, member RAS oncogene family)
- ACVRL1 (activin A receptor like type 1)
- CYP2A7 (cytochrome P450 family 2 subfamily A member 7)
- HLA-DOA (major histocompatibility complex, class II, DO alpha)
- CD3G (CD3 gamma subunit of T-cell receptor complex)
- NFX1 (nuclear transcription factor, X-box binding 1)
- SPRED2 (sprouty related EVH1 domain containing 2)
- NEXN (nexilin F-actin binding protein)
- CDKN2B (cyclin dependent kinase inhibitor 2B)
- CDKN2A (cyclin dependent kinase inhibitor 2A)
- FAM227B (family with sequence similarity 227 member B)
- DNAJB4 (DnaJ heat shock protein family (Hsp40) member B4)
- FGF7 (fibroblast growth factor 7)
- GIPC2 (GIPC PDZ domain containing family member 2)
- COL11A2 (collagen type XI alpha 2 chain)
- STN1 (STN1 subunit of CST complex)
- ACVR1B (activin A receptor type 1B)
- DDX52 (DExD-box helicase 52)
- EGLN2 (egl-9 family hypoxia inducible factor 2)
- HLA-DPB1 (major histocompatibility complex, class II, DP beta 1)
- AHCY (adenosylhomocysteinase)
- RALY (RALY heterogeneous nuclear ribonucleoprotein)
- AQP3 (aquaporin 3 (Gill blood group))
- ACTR2 (actin related protein 2)
- MTAP (methylthioadenosine phosphorylase)
- SLK (STE20 like kinase)
- SECISBP2L (SECIS binding protein 2 like)
- SCN4B (sodium voltage-gated channel beta subunit 4)
- NR4A1 (nuclear receptor subfamily 4 group A member 1)
- BAZ1A (bromodomain adjacent to zinc finger domain 1A)
- SH3PXD2A (SH3 and PX domains 2A)
- HNF1B (HNF1 homeobox B)
- NRG1 (neuregulin 1)
- TAMALIN (trafficking regulator and scaffold protein tamalin)
- NOL6 (nucleolar protein 6)
- HLA-DPA1 (major histocompatibility complex, class II, DP alpha 1)
- EGFR (epidermal growth factor receptor)
- ATP8B4 (ATPase phospholipid transporting 8B4 (putative))
- TRIM27 (tripartite motif containing 27)
- FUBP1 (far upstream element binding protein 1)
- DTWD1 (DTW motif tRNA-uridine aminocarboxypropyltransferase 1)
- CTSH (cathepsin H)
- ACTMAP (actin maturation protease)
- AQP7 (aquaporin 7)
- RASGRF1 (Ras protein specific guanine nucleotide releasing factor 1)
- ASIP (agouti signaling protein)
